positive regulation of lamellipodium organization
Mus musculus, miEAA, miRPathDB GO Biological process mature

microRNAs (1):
- mmu-miR-2861
